Organism: Mus musculus
Source: Gene Ontology annotations
Aspect: biological process
Evidence codes: IMP mutant phenotype

Genes annotated directly (2):
- Casz1 (castor zinc finger 1): acts upstream of or within, IMP PMID:25654255
- Pou4f2 (POU domain, class 4, transcription factor 2): involved in, IMP PMID:21875655

GO term: negative regulation of amacrine cell differentiation
Any process that stops, prevents or reduces the frequency, rate or extent of amacrine cell differentiation.
Identifier: GO:1902870
Synonyms: down regulation of amacrine cell differentiation; down regulation of amacrine neuron differentiation; down-regulation of amacrine cell differentiation; down-regulation of amacrine neuron differentiation; downregulation of amacrine cell differentiation; downregulation of amacrine neuron differentiation
Parent terms: is a negative regulation of neuron differentiation; is a regulation of amacrine cell differentiation
Regulates: negatively regulates amacrine cell differentiation
